Connochaetes taurinus: curated Gene Ontology annotations
Source: UniProt-GOA
Evidence codes: ISS sequence or structural similarity

mitochondrial inner membrane (cellular component, GO:0005743)
- MT-CYB (Cytochrome b): located in, ISS
